Organism: Gallus gallus
Source: Gene Ontology annotations
Aspect: cellular component
Evidence codes: IBA biological aspect of ancestor; IEA electronic annotation

Genes annotated directly (4):
- WHRN (whirlin): part of, IBA; IEA
- USH1C (USH1 protein network component harmonin): part of, IBA
- PDZD7 (PDZ domain containing 7): part of, IBA; IEA
- USH2A (usherin): part of, IEA

GO term: stereocilia ankle link complex
A complex of proteins that connect growing stereocilia in developing cochlear hair cells, composed of Vlgr1, usherin, vezatin, and whirlin.
Identifier: GO:0002142
Parent terms: is a protein-containing complex; part of stereocilia ankle link
